allografts
Homo sapiens, Harmonizome dataset GeneRIF Biological Term Annotations

Set type: biological term
Association: gene-biological term associations from literature-supported statements describing functions of genes
Measurement: association by literature curation

Genes (54):
REL, CFB, DEFB4A, HIF1A, FCGR1A, DPP4, GZMB, FASLG, MMP2, CD55, CRP, CD4, C3AR1, MMP9, PRF1, NEWENTRY, ICAM1, RETN, C3, C5AR1, PIGF, BCL2, TGFB1, SDC1, PDGFRB,
ITGAE, VEGFA, IL10, SERPINA1, APOA1, CST3, CCR1, BMP2, IL2RA, CTNNB1, HLA-G, CCL2, MICA, CD44, NFKB1, CTLA4, HLA-A, LILRB1, FLT1, TNFSF13B, SERPINB9, MARK2, IL1B, CFP, FOXP3,
IL6, C4B, CHI3L1, TIMP2
